# leucyl-tRNA aminoacylation

Organism: Rattus norvegicus
Source: Gene Ontology annotations
Aspect: biological process
Evidence codes: IBA biological aspect of ancestor; IEA electronic annotation; ISO sequence orthology

The process of coupling leucine to leucyl-tRNA, catalyzed by leucyl-tRNA synthetase. The leucyl-tRNA synthetase is a class-I synthetase. The activated amino acid is transferred to the 2'-OH group of a leucine-accetping tRNA. The 2'-O-aminoacyl-tRNA will ultimately migrate to the 3' position via transesterification.

Genes annotated directly (2):
- Lars1 (leucyl-tRNA synthetase 1): involved in, IEA; ISO
- Lars2 (leucyl-tRNA synthetase 2, mitochondrial): involved in, IEA; IBA; ISO

Identifier: GO:0006429
Parent terms: is a tRNA aminoacylation for protein translation
